# TCF20 (transcription factor 20)

Organism: Homo sapiens
Source: ChEA3 tissue library, liver
Content: genes co-expressed with the factor in samples of this tissue

Co-expressed genes (300):
CHD8, LARP1, WNK1, EP300, SMCR8, POLR1A, PRRC2A, GCN1, BAZ2A, DIP2B, KDM3B, HCFC1, INO80, CHD4, SP1, NSD1, CAMSAP1, NUP153, ZNF609, DIDO1, SART3, KPNB1, PRRC2B, SMARCC1, MTOR,
MED12, ZNF142, SF3A1, ZFYVE26, PRPF8, EP400, NACC1, AHCTF1, SNRNP200, RPTOR, XPO1, CAD, NUP205, ASXL2, PRR14L, RCC2, EIF3A, ZC3H7B, ZNF740, TAF4, QSOX2, ZBED4, KIF13A, EIF4G1, HMGXB3,
PRKDC, HEATR1, ANAPC1, DHX8, HUWE1, CNOT1, RAD21, MGA, NONO, NUP188, TPR, MYO19, HTT, DYNC1H1, TRIM28, ZC3H4, IGF2R, NUP214, INCENP, MAML1, YLPM1, SIN3A, DNMT1, TRRAP, EHMT1,
GATAD2A, SPEN, PCNT, NUP50, IPO9, HNRNPUL1, TET3, NSD2, BAZ1B, MED13L, RRP1B, PDS5A, ASH1L, SPECC1L, RBM15B, PPIP5K1, KHSRP, NOM1, NF1, YBX1, HERC2, NPLOC4, KANSL1, SF3B3, RPRD2,
UBAP2L, POLR2A, KMT2D, LIG3, TCOF1, SOCS7, DDX23, POLR3A, PRRC2C, ACACA, GEMIN5, FOXK2, LMNB1, CBX5, SENP3, MTR, SBF1, U2AF2, NIPBL, MECP2, ADNP2, RBM12B, PDCD11, CHAF1A, SETD2,
CCNT1, FOXK1, NUCLEOLIN, RLIM, AGO2, RALGAPB, NCOA6, C22orf46P, LHX4, BOD1L1, POLE, CIT, G3BP1, QRICH1, E2F3, SRCAP, AGAP1, GIGYF2, FOXM1, TCERG1, DDB1, SUPT16H, CREBBP, FUBP1, RANBP2,
DHX37, NCAPD2, POU2F1, PTBP1, HASPIN, B3GALNT2, PFAS, JADE2, CLSPN, NEMP1, ARFGEF2, ZNF217, DHX9, SMARCA4, DROSHA, ARHGAP39, USP22, CKAP5, MTA2, RABL6, ARID2, TRIP12, MSH6, TAF1, GTF3C4,
ILF3, HNRNPU, GTF3C1, NCOA3, ADGRL1, TASOR2, MDC1, SAP130, ADAR, ATXN1L, LSM14B, CBX2, AMBRA1, ICE1, USP34, DCAF1, SMG7, ECPAS, TOP3A, PHF19, SPTAN1, CDC25A, BCL9, COPA, SERBP1,
SLC7A1, MTCL2, BRWD3, UPF1, MTMR3, ACIN1, AGO1, RFWD3, PAXIP1, SMIM45, ERC1, UHRF1, STIP1, CASC3, HNRNPL, EIF4B, TSSK5P, SETD1A, ALMS1, ANKRD17, DYRK1A, UBR5, CEP85, TP53BP1, RP11-536L3.4,
SREBF2, SEC16A, MCM4, TICRR, SCAF8, ZNF664, YWHAG, PTBP3, DCAF7, EFTUD2, IPO7, SPINDOC, IGF1R, LMTK2, SETD1B, ANP32A, PTPRS, TIMELESS, SAMD4B, PASK, GOLGA3, NCOR2, RP11-598P20.3, UTP14A, LMNB2,
EPRS1, PUM1, RP5-1022E24.6, NUP98, TLK2, TOPBP1, CLTC, ARID1A, PI4KA, TATDN2P2, CHD6, AC090094.1, XPO4, URB1, SBNO1, FXR1, SUPT6H, CRACD, USP5, MCM8, ENAH, CHAF1B, ORC1, GATAD2B, HNRNPF,
SETD5, DHX15, MYBL2, CNNM4, KDM2A, RP11-564D11.3, RNF213, CIZ1, SON, ZSCAN29, RIMS4, SEC13P1, LARS1, CABIN1, EEF2, CHD7, ANKRD52, SLC38A1, MCM2, TULP3, MICALL1, KDM5C, MCM6, BRPF1, PKD1P6
